Fas
Rattus norvegicus, Institute of Bioinformatics, Enrichment Map gene sets

Note: members projected from human orthologs

Genes (90):
Aifm1, Akt1, Anxa4, Arhgdib, Bax, Bcl2, Bcl2l1, Bid, Bmx, Btk, Casp1, Casp2, Casp3, Casp4, Casp6, Casp7, Casp8, Casp8ap2, Casp9, Cast, Cd59b, Cdc27, Cflar, Csnk1a1, Csnk1e,
Csnk2a1, Csnk2b, Daxx, Dedd, Dffa, Diablo, Eif2ak2, Eif2s1, Eif3j, Eif4b, Fadd, Faf1, Fas, Faslg, Fastk, Fyn, Glrx, Gsk3b, Gtf3c3, Hspb1, Lck, Lyn, Map2k1, Map2k2, Mapk1,
Mapk3, Max, Met, Mst1, Nedd4, Numa1, Pak2, Parg, Parp1, Pdcd6, Pkn1, Pkn2, Plec, Prkcd, Prkdc, Prkn, Psme3, Ptpn6, Rac1, Rasa1, Rfc1, Ripk1, Ripk2, Satb1, Srf,
Stk24, Stk3, Stk4, Tcp1, Tia1, Tial1, Top1, Traf2, Traf3, Uba7, Ube4b, Uso1, Vim, Wee1, Xiap
